GO term: threonyl-tRNA aminoacylation
Species: Sus scrofa
Database: Gene Ontology annotations
Description: The process of coupling threonine to threonyl-tRNA, catalyzed by threonyl-tRNA synthetase. The threonyl-tRNA synthetase is a class-II synthetase. The activated amino acid is transferred to the 3'-OH group of a threonine-accetping tRNA.
Identifier: GO:0006435
Parent terms: is a tRNA aminoacylation for protein translation
Aspect: biological process
Evidence codes: IBA biological aspect of ancestor; IEA electronic annotation

Genes annotated directly (3):
- TARS3 (threonyl-tRNA synthetase 3): involved in, IEA; IBA
- TARS2 (threonyl-tRNA synthetase 2, mitochondrial): involved in, IEA; IBA
- TARS1 (threonyl-tRNA synthetase 1): involved in, IEA; IBA
